ZNF99 (zinc finger protein 99)
Homo sapiens, ChEA3 tissue library, all tissues

Content: genes co-expressed with the factor in samples of this tissue

Co-expressed genes (300):
TCF23 ZBTB8B USHBP1 TRIM73 CA5A AP006285.1 AP006285.2 RP11-307A17.2 HCAR1 NPFFR1 FAM221A PCDHB1 CTC-281F24.3 ZNF793 TSLIG3C RP11-15G8.1 MORN3 CMB9-22P13.1 SAG AP4S1 CFAP97D1 PDE6A LRRC57 C2orf81 AC016712.1
CTD-2521M24.4 MCF2L2 OLA1P3 ZNF713 MPV17L CEACAM22P RP5-1000K24.2 HINFP C1orf167 OPRD1 C4orf36 C2orf92 IZUMO2 RP11-2I17.1 TMEM213 C5AR2 AC156455.2 PKD1L2 RP1-34L19.1 CRX YWHAQP5 ZBTB8A ADGRD2 INO80C MTND4P30
P2RX5-TAX1BP3 STRC KCTD19 RP11-515E23.1 PRR19 GEMIN6 STPG1 KCNG4 CNR2 ZBTB25 SEC14L6 NUGGC MTFMT ZNF26 RP11-229P13.2 PPP5D1P SLC19A4P BTBD7P1 HERC2P5 KB-1980E6.2 EFCAB11 TCEANC2 RILPL1 OR7D2 AC110926.4
AL354828.2 FBXO27 RP11-286N22.8 ZNF556 HERC2P8 ZNF891 ASB18 RP11-566K19.12 SLC36A2 ASPA SLC9A4 CCDC122 BCAS4 AC073065.3 DOCK8-AS1 NCMAP TAF8 LRRC36 FOXL2NB ZNF665 GRAMD4P3 PCDHGA8 CCNB3P1 RP11-586D19.1 CFAP74
FBXO48 RP11-111M22.2 ZNF382 ATP1A4 HTN1 TMEM266 GABPB2 ALG14 EIF3EP2 RP11-74M13.4 RP11-617J18.1 ZNF716 SLC25A16 TLCD2 Z97634.3 PRSS27 MARCKSL1P2 MARVELD2 RP11-153M7.3 DAND5 ZNF726 ZNF527 AP003068.18 BCL2L15 ZNF835
RPS6KA5 IDO2 AC005176.2 TMEM68 PDE4C AC000367.1 ABHD1 KLHL33 CATSPERG RP11-648O15.1 ZNF774 OLA1P2 MOGAT3 AC012454.4 ZNF785 TMEM105 CYP3A43 KIR3DX1 RP3-499B10.3 SMIM31 XPNPEP3 CTD-2206N4.4 ZNF347 ZNF674 PAAF1
GALR1 MIXL1 CRPPA MYCBPAP CIBAR1P2 PSMD9 ZNF829 CABP4 XKR9 RP1L1 HNRNPA1P54 LHFPL5 RP11-208P4.1 F2RL3 CEP43 ZKSCAN3 PLA2G4C SLC25A45 ZNF383 RP11-628J14.1 RDH13 ZNF8 HRH4 CHRNB4 PDZD7
PCDHA9 RP11-570L14.1 POLN PSPN MRPS17P1 ATP6AP1L RAD51D KCNA7 ASB3 FFAR4 FAM227A ZNF843 PTGES3L GTF2IRD2 TOGARAM2 ZNF70 TMEM116 ZNF483 ZGRF1 FAM153CP ZDHHC15 AMD1P4 CATSPER2 SLC26A8 DMAC2L
TMEM192 CCDC30 NMNAT1 TRAPPC2 RPL21P135 RP1-217P22.2 SUZ12P1 ANKS4B ZNF557 PTGR2 CFAP92 RP11-455G16.1 CTD-2285G11.1 LDHAL6CP BNIP3P37 ZNF850 DISP2 SLC27A5 TRIML2 CATSPERB ADAM29 TRIM72 RP11-44F14.1 PGBD4 RP11-365F18.3
MANSC1 ETFBKMT LRTM1 RP11-173A8.2 RP11-266L9.1 RP11-10O17.1 RP11-77H9.1 C6orf141 MPLKIP DDX50P1 RP11-34P1.1 SLC35E3 APOOL LRTOMT ZNF568 GVQW1 FAAP24 IARS2P1 CTB-134H23.3 PABIR3 ZNF273 CYB5R5 RP5-961K14.2 ZNF431 ACOXL
ACKR2 WBP2NL RNF125 OPA3 RP11-804M7.1 GYG2P1 WDR93 TMC7 CMC2 CEP76 OR7E94P PLIN5 TSLIG1 MYO15A SPRYD4 WTIP PCDHA4 GSTO2 EXD1 ZNF385C ABRAXAS1 SWSAP1 ZNF506 RP11-809N15.3 SPIRE2
RP11-480I12.9 SPATA6L LRMDA GUSBP5 AC009967.3 CYSLTR1 LINC02898 RP11-680E19.1 RHBG DZANK1 LINC03042 RP11-169L17.3 METTL2B GPLD1 RP11-44D5.1 APOC1P1 DMC1 SPATA4 ACBD7 NIM1K GNRHR2 LINC02210 PHYHD1 LRRC74B CRYBB2P1
